NFKBIZ (NFKB inhibitor zeta)
Homo sapiens, TransmiR v3, ChIP-seq

Level 1: binding at a predicted promoter (9):
- hsa-mir-12136
- hsa-mir-5093
- hsa-mir-6859-2
- hsa-mir-7-3
- hsa-mir-4793
- hsa-mir-3142
- hsa-mir-146a
- hsa-mir-5571
- hsa-mir-483

Level 2: binding at a promoter supported by high-throughput data (2):
hsa-mir-4485, hsa-mir-4506
